Organism: Homo sapiens
Source: Harmonizome dataset GO Biological Process Annotations 2015 (part 2 of 2)
Set type: biological process

Genes, continued:
HOXC5, COMMD6, RPS27L, FAM111A, SGPP2, ASXL3, ZNF629, FADS6, CHEK2, PLPP2, POLG, YAP1, FLI1, ZNF260, GTF2A2, RPL3, ZNF134, E2F7, DDAH2, MYB, TEFM, THAP11, ZBTB18, SCAF1, MAFB,
ZFP14, ACSF3, ZNF30, MLX, CIPC, HARS1, GPD1, PRAME, ZFP41, GGTLC1, TBX6, ZNF561, RAD9A, UGT8, CWH43, MED6, TRIP6, ZNF573, LCAT, MRPS17, ZNF439, GGT5, ZNF83, QTRT2, FOXI3,
PIGA, NEUROD2, TXN, PIKFYVE, UGP2, ZSCAN1, LDB1, ZNF280D, TAFAZZIN, FERD3L, FLAD1, PIP5K1B, CPSF7, VDR, NUP35, ANGPT1, PPOX, POLR3F, PIGF, ZNF236, MED11, SKOR1, KYNU, RPL34, PANK2,
NUP153, DENND4A, INHBA, NACA, NFE2, ZNF34, AMACR, TCF24, PPP1R3C, E4F1, CHKB, TCF25, DACH2, A4GALT, ONECUT2, DSE, TRIM22, OXSM, BIRC2, FOXE3, CHPF, ZNF793, CERS4, MTMR6, SECISBP2,
IRF8, TFPT, ZNF449, SSX3, ST8SIA5, RNMT, ST6GALNAC6, DDX3X, PCGF3, ASIP, FADS1, PRR13, QPRT, POLR2J, PRMT7, FOXQ1, TAF9B, RIOX2, IBA57, SPDEF, SARNP, CYLD, PTOV1, ARF3, MED12L,
ZNF761, HIPK1, ZNF354C, ABRA, PIK3CD, RPL15, PPARGC1A, ZSCAN30, HTATSF1, LEO1, SNAI3, FOXJ3, KMT2A, TCF7L1, ZGPAT, NDST2, PANK4, PIAS4, PNPLA8, SOX7, RPL10A, ALDH18A1, RIPPLY3, NIF3L1, EGR2,
TAAR1, ZNF610, TAF8, PAX9, MRPL55, USP16, IRF1, ZNF764, PRDM8, TERF2, APOBEC1, PLPP3, ZFHX3, A3GALT2, MAPK1, TSHZ2, ZIC1, ATXN1L, COQ8A, CYBA, PLOD1, HOXD12, ALDH9A1, BUD23, NEUROD1,
ELOC, PCGF5, THRAP3, OAZ3, RBM39, SACM1L, HOXC11, ZNF547, SGPP1, CDX4, POU6F1, ARGLU1, ZNF785, BRMS1L, UBE2D1, PNPLA2, NCBP1, PIGL, ZNF518B, UIMC1, PHF21A, SP5, WRN, NPAS3, NRBP1,
ZNF879, SARS1, ZNF707, MNT, RORA, ELOA3DP, ZNF410, CSPG5, RRN3, ATP5F1C, RPAIN, MRPL18, RNF111, DPH2, ADNP, DTX1, CENPF, NFX1, HAS1, GATAD2B, LHX4, ZNF213, HSF4, ASCL4, HIVEP2,
NR1I3, BANP, ZBTB49, ORC2, DPF2, BHLHA15, ZNF672, ZNF581, PRKAB2, SRCAP, GLI2, ZEB1, ZNF445, NFIL3, USF1, JUND, GAL3ST3, TET1, TBX20, GFM1, RPS10, NADSYN1, SNAPC1, MTERF3, GSTZ1,
OCA2, FDX1, AGK, PAXIP1, HR, SIRT1, ZNF69, AGMO, PCGF2, EDRF1, COX10, ATP5F1B, GTF2H5, MOGAT3, AKT2, NR3C1, ZNF770, BSX, CREB3L1, RFX3, ZNF705A, AFMID, EXT1, MGST1, KYAT1,
ZNF775, POLE3, PLA2G4E, BHLHE23, ZNF683, RRM1, NR1H2, SNRPD3, CREB3L2, EID3, APOE, PI4KA, MAP2K6, ARID3C, ZNF283, DKC1, ATP5ME, DDOST, TLE1, EIF3I, ZBTB21, RORC, L3MBTL2, ZNF180, ZNF808,
NUP85, NFIB, SCML4, ZNF530, TFAP2A, ZNF799, SPI1, BNC1, UBE2D3, HIPK3, NUDT21, ETS2, SNAPC3, SLC5A7, GCFC2, MPI, IRF7, CHD2, ZFP42, EWSR1, MSL3, RBMS1, MRPL9, PTGIS, UCHL5,
ZNF599, MRPL43, SOX2, EIF2B1, IDI1, ZNF570, COQ5, VEZF1, TOPORS, KLF16, ZNF205, MED19, THAP7, PTDSS2, JDP2, KARS1, NOL8, ATF7, HESX1, ZNF320, PCLAF, FITM2, BHLHE40, DMAC2L, HOXA5,
NKX3-2, ZNF615, ID2, PAF1, ADSS1, DNAJC24, NME7, MED31, TRIM37, CREB1, ZNF224, ZNF337, PIAS2, B4GALT5, ZNF347, RAD50, RUVBL2, DCAKD, IRX5, ATXN3, MLF1, GATM, SERINC1, ACLY, PTGS1,
RNF4, TCEA2, CREBRF, NR4A2, HSF5, PROX2, ZNF407, SGMS1, GSTA2, TPH2, HACD4, POLL, HOXA13, B3GNT2, HEXIM1, RARS2, HAGH, HES1, LEP, ZNF750, ZNF777, RAE1, RPL26L1, HSD17B4, IKZF3,
NMNAT2, ZNF74, PTTG1, LHX6, PATZ1, BCO1, VPS36, RPAP1, MBD3L3, ZNF132, L3MBTL1, RPS4Y2, PBX3, NIFK, UBP1, ZNF211, PITX3, PLA2G5, MOCS1, ATOH1, MCMDC2, SERTAD1, BHMT2, SUPT4H1, MRPL38,
IRF9, CHD6, AGPAT4, CRLS1, FOXO3, ZNF789, DPF3, TERF2IP, LCORL, NR2C2, OAZ2, ZNF384, ZNF708, MRPL20, NCOA1, RPL13, LHX2, HELZ2, CNOT6, LIN54, MEF2C, HMX1, UBB, MAPK14, RTF1,
STAT3, ZNF600, SIN3A, PANK3, RFK, BMPR1B, PADI1, ZNF619, CYP1A1, VGLL1, NPR1, ZNF665, EIF4EBP2, PHKG1, BDH1, HOXC8, ZNF696, DOLPP1, TFAP2E, BAZ2B, CYP46A1, AK9, GCLC, TBX18, SAP18,
MYCBP, RELA, GATAD2A, SRSF7, PTGES2, ZBTB6, SALL2, ZFHX2, TAF2, LIG1, ZFP37, ADSS2, NUP42, PREB, NR2C2AP, SLC27A2, HINFP, ZNF141, CAVIN4, PPCS, MLYCD, PLBD1, ERBB2, LIN9, IGF2BP3,
THAP1, DDX21, ZNF567, ING5, RNGTT, ZFPM2, COASY, PCSK5, ZNF326, POLI, NUP210, HEYL, MRPS18A, ZNF584, PLA2G1B, EDF1, ANK1, TAF3, EP300, CSRNP1, TGS1, GMPR, B3GAT3, ARX, COMMD4,
CDK2AP1, PRKAA1, ZNF341, FDX2, TBX15, CIC, BTK, IKBKG, NPAS4, ZSCAN26, AKR1D1, BCAT2, ADSL, PIK3C2G, HDAC2, FHL2, ST3GAL6, SPTLC2, KLF7, RPL8, ALOX5AP, PBX1, NOTCH3, HUS1, RPL37A,
P2RX1, MEAF6, HOXC12, SIRT2, PHF8, ATF1, SPATA22, HMGA1, PRMT6, GAL3ST1, EPAS1, DNTT, TRIM24, TYRP1, MYOG, ZBTB35, RNF2, ARID3B, ZNF613, AKR1C3, ZNF649, ST3GAL4, CHD4, ZNF311, MED22,
ZNF41, ZFP82, VAPA, ATM, ST6GALNAC5, UXT, HMBS, ZNF639, RPS29, NAMPT, ATF3, TFEB, CCNL2, PHRF1, PXYLP1, CARM1, ZNF674, ATP5F1A, BHLHE41, CNOT11, YBX3, ERF, EEFSEC, HAND1, SMOX,
ZNF300, SMYD1, ZNF667, POU5F1, BNC2, ZNF813, ZNF285, HACD2, TCF21, RRAGC, FIZ1, GUCY2F, PNRC1, MTF1, GPT2, SPTLC1, TCOF1, ATG5, RFXANK, ZNF488, DMRTA1, HELT, MTMR3, HMGCLL1, ZNF865,
KCNIP3, ZNF568, ZNF658, ZCCHC12, ZSCAN25, SAFB2, PDHA1, PIK3CA, NANP, ZBTB22, ZNF526, ELOB, PKLR, DAP3, MRPL35, MCM7, ALOX5, HOXA4, ALDH7A1, OTP, TRPS1, CCNC, TNIP2, ELL3, MOGAT2,
NELFE, EPO, NKX2-8, KDM1B, CD74, NR1D2, ZNF677, ORC5, GTF2H3, RPS15A, ZNF324, ZNF451, KDM8, ZNF718, SYNJ2, UCK1, NUP98, LHB, CDK9, NR1H4, LPIN1, TADA1, UHRF1, PTF1A, BCL9L,
ZNF408, PRKD1, GPHN, TCEANC2, PI4K2B, ADCY6, RUNX1T1, HDAC7, GSTA3, RPLP0, ZNF436, PLA2G3, DSCC1, PCYT1A, B3GALT6, ZNF143, NR1I2, RMI2, RPL35, TXNIP, ZNF281, SMAD1, CCDC85B, EZH1, FOSL2,
POLR1F, REL, FOXP4, FOXJ2, RCOR2, CYP7B1, EDN2, FOXB2, MCM8, SERAC1, HNF4G, RPL37, FASN, ACHE, RPS6, ZNF763, RBL2, SP110, ZNF195, WT1, CREB3L3, DNA2, SLC35B3, MRPS14, DUX4L4,
PRELP, WTIP, MRPS9, NEDD4L, DEAF1, PCK1, ARG1, ACTR8, SLC26A1, PPM1A, TSC22D1, GYS1, PMVK, ZNF510, SSR1, RPL18, ZGLP1, PRDM12, ZEB2, ABLIM2, MOCS2, TGIF1, LPCAT2, DPM2, NR3C2,
CHD1, TARDBP, NOS2, TAF5, PURB, ZNF444, PABPN1, ABLIM3, CYP3A4, ARID1B, PMM2, EPC1, FOXD3, GFUS, ZNF771, ELOVL3, FOXP2, MAML3, RPS14, ZBTB26, SMARCB1, APRT, ZNF524, ADCY10, MRPL44,
HDAC11, ST8SIA4, CRTC1, MAK, CSGALNACT1, TTF1, MCTS1, PIK3R5, SLC25A16, NPAS1, ONECUT3, RBL1, RPL23A, ORC3, RPL18A, SMPD1, ZNF467, UPF1, ZNF710, SLC30A9, ZXDB, MAX, TMEM18, ZNF592, PPARA,
PLA2G10, ETV2, ZNF239, RPS24, DCT, GCM1, ZNF875, POU2F1, NFKB1, CEBPZ, POLA1, ELP5, ABCB11, MRPL54, ESX1, PADI2, B3GNT3, QKI, MYOD1, SREBF1, ZNF426, AGPAT1, SAP30BP, ZNF212, TEX12,
SNF8, MRPL32, EHF, LPCAT4, MPST, EBF3, C1QBP, PURA, MRPS26, FLNA, PRKAB1, SRM, FOXH1, PRKAG3, GTF2IRD2, MRPL49, PRKCB, KMO, ARRB2, AGPS, DPRX, ETS1, CTPS2, CXXC1, ACSM1,
MNX1, DCN, CERS6, NFE2L2, HTR2C, B3GNT7, SPCS1, ZMYM2, ATP5MGL, POLD1, ASH2L, COQ2, SNX3, RPL10, PLA2G2D, PLP1, GTF3C2, ZPR1, HOXD3, ZNF471, ZNF540, SETDB1, HOXB8, RPL28, FOS,
GGT7, ZNF107, CHRAC1, PFAS, RPL39, NPPC, PSTK, ZNF350, ZBTB34, EIF3G, SUPT16H, ZNF791, JUNB, RERE, ZNF397, KAT2B, KDM5A, NUPR1, MEIS1, POLM, TCP10L, ZNF541, CDC40, NPPA, ZNF624,
ADRM1, NELFB, EIF2S2, ZSCAN5B, ZNF709, TADA3, POLD2, KAT5, POU3F3, ZNF280C, HOXD11, PRDM9, POU5F2, POLR1G, JMJD1C, ZBTB44, CNOT10, CTCFL, MAMLD1, RASL11A, POU2F2, DHFR2, RRM2B, SKOR2, MAZ,
BAZ2A, SNRPG, ZNF165, EIF4H, ZNF740, YAF2, PBRM1, BRD7, CHCHD10, CCNH, ZNF506, PHF11, PIAS3, ST3GAL3, ZBTB20, ZFP30, AGXT, PINX1, SETD3, HOXA2, DPF1, CNOT8, MRPL48, ZNF486, CUX1,
TGIF2LX, ZKSCAN1, TFDP1, FOXN2, LZTS1, ST3GAL1, ZNF579, HOXA7, HSF2BP, HMGCR, ALDH1A3, FOXP3, ACAT1, E2F3, ZNF362, HDGF, ZNF268, TPH1, ADCY5, HMGN5, RPL29, ZNF597, ZNF354A, MTMR4, DUXA,
LOXL2, SLC25A2, RPS11, ZNF860, CALCRL, ZNF830, UPF3B, TRIB3, BRD8, GSTM2, STAT4, GLUL, DRG1, GAD1, RPA2, ZNF543, DVL2, LCOR, PIGG, ZNF114, DPY30, NMRK1, ZNF781, SYK, MTHFD2,
SRD5A3, ZNF37A, ERN1, KEAP1, DPH3, CHST14, MTMR7, HSD17B1, BATF3, AEBP2, ELL, CBX6, ZNF516, RPS4Y1, RPS13, MRPL40, ZNF142, MTPAP, ELF2, ZNF230, RPL13A, HOPX, USF2, ETV7, BPNT2,
THRSP, LARGE1, HNRNPUL1, HSF2, HSD17B12, MRPS18C, AKR1A1, ZSCAN5A, KMT5A, ZNF548, KHDRBS1, SFMBT1, ZNF729, ICE2, AGMAT, AFF3, RPL24, PGM1, SMARCD3, ZNF318, CREB3, ST3GAL5, SELENOT, MRTFA, FOXR2,
SLC25A38, TADA2B, SDS, ZNF532, SGF29, NR5A1, APBB1, ZNF91, MMAA, ZNF578, PHLDA1, IVNS1ABP, RPL26, PRDM14, RPS2, ZNF417, PTPMT1, ZNF716, AQP1, SLC11A2, CHD7, CPOX, ZNF429, MYBBP1A, EBF1,
PSMC5, HOXB3, ZNF225, GTF2E2, GPT, TERF1, CCNL1, SRSF4, ESR1, DGKE, ZBTB45, SCARB1, SOD1, ZNF536, TBX22, FAM120B, GUCY1A2, TFDP2, DDX1, PAPSS1, TAF6, ZBTB25, MORF4L2, RPL32, GSX2,
EIF4B, GUK1, ZNF511, MAF, MRPL36, ZNF700, MXD4, PLAGL2, GTF3C1, ZNF44, CGAS, FOXC2, ZNF335, PPARG, MTERF4, CARF, NRBF2, GGPS1, KCTD13, DHDDS, ESF1, POLR1H, CRTC2, EID2, SIRT7,
PGM5, PLA2G4C, TAF5L, ZNF18, AGPAT3, ZNF473, NOTCH4, ZNF154, ZNF112, ZFP69B, ATRX, ZHX1, EXTL1, GUCY2C, ZFP57, BACH2, HMBOX1, NT5E, RPS21, ZNF774, AHRR, CDO1, ST18, CNOT6L, SKIC8,
TBL1XR1, ZNF606, CRY2, MAT2B, BATF, NKX2-6, PPIA, MCM3, CTNS, ATP5PO, ELOVL1, ATIC, ZNF776, ST8SIA3, MED29, PHF2, PHGDH, HADHA, HIC2, AGPAT2, CHST8, NPAS2, ZNF461, ZNF197, NANOG,
CHST13, ATP1B4, POU4F1, ZNF22, SLC2A4RG, ZFP62, ANG, HES7, NOTCH1, USP22, RPL27A, ATP6V0A1, POLR2G, NQO1, SLBP, PDSS1, NCOA4, RPLP1, ELP2, NUP88, TKT, PLCE1, HOXB2, SETD7, HAND2,
SLC25A33, ALOX15B, ZNF554, TAL1, AR, ZNF607, MRPL23, ZNF566, DPH5, HAS2, RPL21, TBXT, ZNF714, ABT1, ADORA2A, FHIT, ZNF202, UBIAD1, TCF19, SUV39H1, KDM2A, ZNF416, HOXB7, VAX1, MRPL16,
FOXA2, TXLNG, INO80C, AGTR2, TBPL1, GATC, PLAAT3, DUOX1, ZNF45, GGTLC2, ZNF844, TWIST1, CERS3, MZF1, LUM, ZNF286B, ZNF596, SRP9, MSC, HOMEZ, MVD, METTL17, ZNF3, NEUROG3, RAD1,
RPLP2, EEF1G, CBFB, UBE2L3, TSC22D4, ZSCAN16, PDPK1, ETV3, CDC5L, PIGY, CRPPA, ATG7, TBL1X, HACD3, NR6A1, CTNNB1, MMACHC, KDSR, ZNF626, GRHL3, CDC73, GBX2, FOXD4L5, IFI16, ZNF497,
RPS3, ALAS1, NFATC1, TOX3, ORC1, XRCC5, NSD3, ZNF732, RPS8, HADHB, LRPPRC, CHST3, SP4, RBMX, RPL12, OLAH, RARA, NPR2, YBX1, MC1R, TCEAL8, ADCY3, PIGZ, FGF2, NOBOX,
SET, ZBTB48, STAT5B, CBX7, PABPC4, ZNF273, OLIG2, GABPB2, NFIX, FOXO1, ZNF182, GLS, FCER1A, CITED2, NR0B1, RPS23, DMRTB1, ZNF135, ZNF433, ARID1A, RPRD1B, PRPS1L1, KAT7, TCF12, SLC44A2,
CSGALNACT2, SKI, EBF4, PWP1, ZBTB38, DGUOK, BGN, NCOR2, DPPA4, RNF10, NME3, DIO2, MRPL21, GYS2, FOXD4L3, AKNA, KIN, RFC1, MTIF3, NME9, SOD2, RP2, ZNF184, MRPS10, FEN1,
ATF6, PADI6, BCL6, MRPS35, ZNF687, ZNF75D, DCTD, CYP7A1, CDK7, PBX2, RMND1, USP9X, RPL9, ZNF768, POU2F3, DIDO1, HIRA, ZNF77, LPL, TEP1, TRIM28, TCEAL1, CIART, ZNF266, HOXB1,
UST, MBD3L1, ZNF727, HIP1, ALAS2, ZNF317, HNRNPDL, SSX5, TGFB2, MLLT10, SRR, CASP8AP2, MAML1, AKT1, HOXD8, SNRPF, ZNF415, SOX12, ZNF138, PLA2G4D, SLC22A2, TCEAL2, SUB1, ZNF223, MRPL13,
PIGH, ZNF563, MCRS1, NME1, ASXL1, ILF3, DGAT2, MGST2, IMPA2, MECP2, TSPO, SCYL1, SMURF2, RPL41, SPTB, VIPAS39, AMD1, MPPE1, SLC25A13, MMS19, POLR3D, SNAPC2, ENO1, ANP32A, CNOT7,
HOXA11, GTF3C3, PDHB, MRPS23, TWNK, SLX4, TTLL5, DDX5, PAH, DNAJC2, PLD3, HMGCS1, ZNF343, NMNAT3, TRNAU1AP, MED16, ZNF517, NR5A2, NCBP2, MRPL4, ID4, POU3F1, HES2, NOS3, ILF2,
UBTF, RPS9, GTF3C5, ERG, SAMD8, HOXC4, PAWR, INPP4A, MAPDA, IRF2BP1, RPL10L, DGAT1, PCSK1, DHFR, ZNF829, ZNF446, REV3L, XAB2, ADK, RPL39L, CAMTA2, ZSCAN2, SP9, FOXS1, GATA4,
TERT, PPRC1, NONO, HBP1, SLC44A3, PLA2G2F, ZNF564, MORF4L1, NACC2, ZNF431, PTGDS, EIF2S3, SRSF2, ZNF169, GAL3ST4, UROS, PML, ACSL5, NFIA, FGFR1, LPCAT1, RPL35A, ALX4, DBP, CDK2,
E2F6, GINS3, DMBX1, MRPL50, FAAP20, KERA, MAPK3, PBX4, ZNF316, HSPA8, CITED4, GCNT1, ATP7A, ZNF80, MED26, COPS2, ADIRF, ZFY, PNP, NOC2L, EGFR, SCD5, NKX6-3, KDM5B, SRRT,
ASL, UCKL1, ATP5MC2, PHF3, RRBP1, ZNF620, FOXA3, MRPL33, PKN2, PMM1, ZNF583, WWTR1, ZNF267, CDCA7L, ZNF576, SRPRA, SEH1L, ZNF519, PARP1, NKX2-2, PAPOLA, MMP7, ADCY4, GPAT3, FDPS,
SNAPC5, RDH10, PAX4, ASMT, FMOD, ZBTB24, NR1H3, SEC11A, CYP27B1, ING4, NFAT5, SMPD2, ZFHX4, DBH, NCOA2, FOXE1, MOCOS, ZNF443, PLAG1, HDAC4, DR1, NUP188, ZKSCAN3, REPIN1, ZNF227,
RPL31, WAC, ZBTB5, CSRNP3, MIF, ZNF292, SMAD2, INSM1, NHLH1, RNASEH2A, RPS28, PHOX2A, IWS1, BDP1, ITGB3BP, ZNF395, HNRNPD, TYMS, GGT6, ELOVL4, SEPHS2, RFX6, HOXA10, HIPK2, INPP5J,
MRPL3, P2RX4, URI1, NFKBIB, MYT1, BRF1, ZNF625, PTEN, YEATS4, RFC5, EBF2, ZBTB8B, TBP, KDM3A, ZNF76, POLR3A, AHR, UNCX, ALOX12, STAT6, POLR2M, CHST9, CTNND2, BAAT, ZNF264,
ONECUT1, KHDRBS2, ASCC3, ETV6, ZNF155, PLB1, PNPLA3, ST8SIA1, SMS, POLE, UTP4, EIF3H, ZNF653, SAMD4B, GMEB1, FOXN3, ARHGAP35, TSHZ1, ACSS1, MPHOSPH8, SIN3B, INPP5K, CAMTA1, ADA2, SOX4,
ZNF679, DNMT1, CIITA, PRTFDC1, SPOCD1, KDM4C, NAGS, HOXB6, ZNF423, ZIM2, ARID4B, VCAN, KANK2, ATG16L1, TCEAL5, SALL3, SCAND1, MAFK, HOXB4, TCF20, KAT6B, ZSCAN9, SRP68, LEF1, THNSL1,
VPS72, TFAM, RPL6, PCBD1, TAF1C, PRMT5, RPS17, HLX, ZNF121, ZNF8, ETF1, ETV3L, MITF, RFC2, BHMT, TGIF2LY, NFATC4, ZNF557, AGXT2, ZNF81, ACOX2, ERCC6, CCN2, UGCG, ADI1,
ZNF14, DPH1, PLSCR1, SOX8, SLIRP, ZNF559, ELL2, SULT1A2, ZNF705G, ZNF513, PRPS1, NT5M, VAPB, ZNF654, ZBTB41, GSX1, PIK3R6, SRSF1, SCRT1, RBBP7, CHCHD1, TEAD1, NKX6-1, NPPB, SNW1,
SPTLC3, ETV5, CARNS1, SLTM, ZBTB4, PNN, INPP5D, GTF2I, HABP4, MRPL2, DDI2, CHST12, PERM1, CHD5, DBF4, NHLH2, TBX10, DCAF1, MTMR2, RAMP2, TCEANC, ELF3, ATF7IP2, RRP8, RPL22,
ZNF324B, LYL1, RCOR1, GGCT, ENY2, ZNF480, MRPS33, DARS1, ZNF660, NUP133, HSD17B6, CHST1, ZNF280A, RPS5, CPSF1, SRSF3, SMARCA2, SPIN1, GSTP1, CHEK1, POLE2, DUX1, ING3, E2F8, ZNF23,
HIF1AN, B3GNT4, TK2, AIRE, ZNF555, IDI2, MCM9, MRPL57, CNBP, TSHZ3, PRDM5, MT-ATP6, TEAD2, CNOT1, DDT, ZNF711, ALDH4A1, TAF13, ZFP3, B4GALT2, PIGO, HSD3B2, SUCLA2, ZNF217, VGLL2,
BRWD1, HOXA3, TFAP2D, MYO5A, SRA1, CTR9, NFE2L1, MCM6, SATB2, FEV, ELOA2, ZNF577, ZNF470, RPS19, TENM1, CERT1, GTF2F1, DSEL, PRDM2, LPXN, PITPNB, MRPL27, CEBPE, MTHFD2L, BHLHE22,
TRPC1, POLH, ELOA, GMPS, MRPL51, POLR2D, HNF1A, SERTAD3, ADCY7, DEPDC1, RARB, PNKD, TCF3, SOX1, SMAD3, JARID2, LSM11, TAL2, GCDH, IFT57, PAX5, GBE1, ALOX12B, MGLL, CHCHD3,
MTR, SLC35D1, QTRT1, TP73, INO80D, MRPL52, CHAT, MED14, KCTD1, RHOXF1, GAD2, DDX54, ALOXE3, MAP3K7, ZNF582, TPK1, PHF5A, AGL, HIF3A, TUFM, ZNF655, EXTL3, U2AF2, POLR2K, IRF2,
MAF1, ZNF552, MAML2, FOXA1, MAGOH, DHPS, DMRT3, ZNF580, SSBP3, ZNF585B, BCL3, ZNF800, ESR2, FOXD2, SCD, TP53INP1, NOXRED1, ZNF676, ZBTB43, TPR, INHA, ZNF214, HAAO, SCX, CYP8B1,
KDM4E, ZKSCAN4, OGN, BZW1, FOXC1, EXT2

Set: cellular biosynthetic process
The chemical reactions and pathways resulting in the formation of substances, carried out by individual cells. (Gene Ontology, GO_0044249)
Link: http://amigo.geneontology.org/amigo/term/GO:0044249
